Organism: Homo sapiens
Source: Probes & Drugs

Targets (8):
- NPSR1 (neuropeptide S receptor 1): biochemical pActivity 5.5
- LMNA (lamin A/C): biochemical pActivity 5.25
- MAPK1 (mitogen-activated protein kinase 1): biochemical pActivity 5.0
- OPRM1 (opioid receptor mu 1): biochemical pActivity 9.44
- OPRK1 (opioid receptor kappa 1): agonist; biochemical pActivity 9.7
- MEN1 (menin 1): biochemical pActivity 5.5
- KMT2A (lysine methyltransferase 2A): biochemical pActivity 5.5
- BLM (BLM RecQ like helicase): biochemical pActivity 4.8

Compound: GR 89696
